Ichthyosis-short stature-brachydactyly-microspherophakia syndrome
Homo sapiens, Orphanet rare diseases and associated genes

A rare, syndromic ichthyosis characterized by a collodion membrane at birth, generalized congenital ichthyosis, microspherophakia, myopia, ectopia lentis, short stature with brachydactyly and joint stiffness, and occasionally mitral valve dysplasia.

Identifier: ORPHA:363992
Parent terms: is a Syndromic microspherophakia; is a Rare developmental defect with skin/mucosae involvement; is a Autosomal ichthyosis syndrome with other associated signs

Associated genes (2):
- ADAMTS17 (ADAM metallopeptidase with thrombospondin type 1 motif 17): role in the phenotype, PMID:23754960
- CERS3 (ceramide synthase 3): role in the phenotype, PMID:23754960
